# T cell, Lymph

Organism: Homo sapiens
Source: CellMarker 2.0
Tissue: Lymph
Condition: normal

Marker genes (15):
- ENTPD1 (ectonucleoside triphosphate diphosphohydrolase 1): experiment (PMID 35113651)
- CD5 (CD5 molecule): experiment (PMID 34616063)
- GZMB (granzyme B): experiment (PMID 35113651)
- PRF1 (perforin 1): experiment (PMID 35113651)
- CD2 (CD2 molecule): experiment (PMID 34616063)
- IFNG (interferon gamma): experiment (PMID 35113651)
- GZMA (granzyme A): experiment (PMID 35113651)
- ITGAE (integrin subunit alpha E): reported as CD103; review (PMID 34224786)
- HAVCR2 (hepatitis A virus cellular receptor 2): experiment (PMID 35113651)
- CD8A (CD8 subunit alpha): reported as CD8; experiment (PMID 34389889)
- TRAV1-2 (T cell receptor alpha variable 1-2): experiment (PMID 34394094)
- GZMK (granzyme K): experiment (PMID 35113651)
- LAG3 (lymphocyte activating 3): experiment (PMID 35113651)
- CD3E (CD3 epsilon subunit of T-cell receptor complex): experiment (PMID 31402260)
- CD3: experiment (PMID 34389889, 34616063)

Cell Ontology: CL:0000084
Papers: Single-Cell Survey of Human Lymphatics Unveils Marked Endothelial Cell Heterogeneity and Mechanisms of Homing for Neutrophils. Immunity 2019 (PMID 31402260) | CD8 + T Cells Exhibit an Exhausted Phenotype in Hemophagocytic Lymphohistiocytosis. Journal of clinical immunology 2021 (PMID 34389889) | Spatially resolved cell atlas of the mouse primary motor cortex by MERFISH. Nature 2021 (PMID 34616063) | Extrafollicular PD-1 high CXCR5 - CD4 + T cells participate in local immunoglobulin production in nasal polyps. The Journal of allergy and clinical immunology 2021 (PMID 34224786) | Single-Cell Transcriptomic Profiling of Mucosal-associated invariant (MAI) T cells in Patients With COVID-19. Frontiers in immunology 2021 (PMID 34394094) | Molecular signatures of antitumor neoantigen-reactive T cells from metastatic human cancers. Science (New York, N.Y.) 2022 (PMID 35113651)
